# 15805246-Table3

Organism: Homo sapiens
Source: Harmonizome dataset GeneSigDB Published Gene Signatures
Set type: PubMedID
Association: gene-PubMedID associations by PubMedID of publication reporting gene signature
Measurement: association by data aggregation

Genes (28):
ABCA4, ACYP2, DNAH8, DTL, EPG5, EPHB1, FLACC1, GALNT13, GPR158, GRIN3A, KDM4C, LINGO2, MTCL1, MYH3, PACSIN1, PALM2AKAP2, PGLYRP2, PIK3C3, PKP4, PLCB1, PSD3, RUBCNL, SGCD, SLC9A9, SLFN11,
SYNE1, UBE2E2, XDH

Study: PMID:15805246
Link: http://genesigdb.org/genesigdb/signaturedetail.jsp?signatureId=15805246-Table3
